RP11-395P17.11
Homo sapiens, miEAA, NPInter precursor

microRNAs (2):
- hsa-mir-150
- hsa-mir-320a
